Disease: Combined oxidative phosphorylation defect type 24
Species: Homo sapiens
Database: Orphanet rare diseases and associated genes
Description: Combined oxidative phosphorylation defect type 24 is a rare mitochondrial oxidative phosphorylation disorder characterized by variable phenotype, including developmental delay with psychomotor regression, intellectual disability, epilepsy, Leigh syndrome, non-syndromic hearing loss, visual impairment and severe myopathy. Decreased activity of mitochondrial respiratory complexes and lactic acidosis are common findings, and diffuse cerebral atrophy may be associated.
Identifier: ORPHA:444458
Parent terms: is a Mitochondrial disorder due to a defect in mitochondrial protein synthesis; is a Neurometabolic disease

Associated genes (1):
- NARS2 (asparaginyl-tRNA synthetase 2, mitochondrial): disease-causing germline mutation(s), PMID:25385316
